Disease: nephronophthisis 1
Species: Rattus norvegicus
Database: Rat Genome Database disease ontology annotations
Description: A nephronophthisis that has material basis in homozygous or compound heterozygous mutation in or deletion of the NPHP1 gene on chromosome 2q13.
Identifier: DOID:0111112
Synonyms: juvenile nephronophthisis; juvenile nephronophthisis 1; Nephronophthisis, Familial Juvenile; NPH1; NPHP1; type 1 nephronophthisis
Parent terms: is a nephronophthisis
Evidence codes: ISO sequence orthology; ISS sequence or structural similarity

Genes annotated directly (14):
- Nphp4 (nephrocystin 4): ISO from ClinVar PMID:11920287; ISO from ClinVar PMID:12205563
- Tmem67 (transmembrane protein 67): ISO from ClinVar PMID:17160906; ISO from ClinVar PMID:17397051
- Ift140 (intraflagellar transport 140): ISO from ClinVar PMID:28492532
- Invs (inversin): ISO from ClinVar PMID:12872123
- Kif7 (kinesin family member 7): ISO from ClinVar PMID:21552264
- Rpgrip1l (Rpgrip1-like): ISO from ClinVar PMID:19430481
- Iqcb1 (IQ motif containing B1): ISO from ClinVar PMID:15723066
- Ttc21b (tetratricopeptide repeat domain 21B): ISO from ClinVar PMID:15133511; ISO from ClinVar PMID:17576681
- Rmnd1 (required for meiotic nuclear division 1 homolog): ISO from ClinVar PMID:24033266
- Glis2 (GLIS family zinc finger 2): ISO from ClinVar PMID:25741868
- Ahi1 (Abelson helper integration site 1): ISO from ClinVar PMID:15322546
- Nphp1 (nephrocystin 1): ISO from CTD; ISO from OMIM; ISO from ClinVar PMID:10620543; 5 more
- Cep290 (centrosomal protein 290): ISO from ClinVar PMID:16199547
- Nphp3 (nephrocystin 3): ISO from ClinVar PMID:12872122
